rhabdomyolysis-myalgia syndrome
Rattus norvegicus, Rat Genome Database disease ontology annotations

A myopathy that is characterized by muscle breakdown (rhabdomyolysis), heat and exertion-related muscle pain (myalgia) and cramping symptoms, severe muscle pain, sudden elevation and subsequent fall of serum creatine phosphokinase levels and products of muscle breakdown in the urine (myoglobinuria). Associated with RYR1 variations. Rhabdomyolysis is associated with a range of external triggers, including strenuous exercise beyond the limit of fatigue, heat stress, illicit drug or alcohol abuse, use of supplements or certain medications, recent viral illness or muscle trauma.

Identifier: DOID:0080992
Parent terms: is a myopathy
Evidence codes: ISO sequence orthology

Genes annotated directly (1):
- Ryr1 (ryanodine receptor 1): ISO from ClinVar PMID:25741868
